ZNF98 (zinc finger protein 98)
Homo sapiens, ChEA3 tissue library, hematopoietic

Content: genes co-expressed with the factor in samples of this tissue

Co-expressed genes (300):
RP11-50O21.1, ZNF92P2, AC023908.1, RP11-60E8.2, RP11-626K17.2, IGHV1-45, REREP1Y, CTC-394G3.2, GPN3P1, GPR176, YWHAEP3, VN1R88P, OR2A1, RP11-411B10.8, RP11-454L9.2, RP11-170L3.5, SUB1P2, ZNF416, AC011998.2, RP11-1072C15.1, GPR55, DCLRE1CP1, DPPA3P1, AKR1B1P6, LGALS9DP,
CTD-2342N23.2, PDHX, MRPL40P1, MCUB, RP11-5N19.3, HNRNPCL4, CTD-2272D18.2, PGAM4, FUNDC2P3, FAM111B, AC008427.2, RPSAP47, AC010240.3, RP11-760D2.4, RP11-57G22.1, PDE4B, IGHJ5, RP11-369J21.13, RP11-561N12.1, AC015977.5, GALNT11, RPL39P26, RP11-490H24.5, AHCY, SERINC4,
SOD1P2, CLHC1, TRBV5-8, GCSHP5, APOOP4, RP11-887P2.3, HAUS1P2, NUPR2, GOT2P2, RP11-302B13.5, RP11-325L12.3, TIMM17BP1, RPL18AP2, KDM1B, RP1-21O18.3, TRIP4, ZNF638, RP1-19N1.1, RP11-705C15.2, ZNF8, RP11-288D15.1, IFIH1, CMTR2, RPS20P32, HAUS1P3,
RP11-468E2.1, RP11-118D22.3, IGHJ4, RP11-342F17.2, AGA, CIAO3, ZNF704, DNAJC21, SELENOI, MASTL, CTD-3145H4.1, B4GALT7, EIF4BP8, MTHFD1P1, AHCYP4, AC005014.5, TPD52, RP11-466F5.6, HELLS, RP11-68D16.1, RCC2P8, RP11-629B11.4, ZNF724, APAF1, FUNDC2P4,
ZSCAN9, HIF1AP1, LY6G6C, FUCA2, RP1-164F3.8, TPT1P7, AC021016.7, RAB40A, BLOC1S3, ZNF619P1, AZGP1P1, ZC3HC1, FUNDC2, RP4-597J3.1, ATOSA, GPS2P1, GCSHP1, AC006116.20, RPL10AP6, RP11-58A17.2, ZFAND6, ZNF701, APOO, AC005017.2, ZNF492,
EID2B, HSPE1P7, ZCCHC10, FSTL4, MBLAC1, IGHV1OR15-3, AC006011.4, PRR34, ZNF263, NMI, PRAMEF1, HMGB1P29, RNF183, SEPTIN7P4, RP11-312J18.3, GCSH, HMGB1P27, CCT6P4, RPL32P31, FOXN1, RP11-159H3.1, RP11-170M17.2, AC079250.1, ST13P21, ACTBP1,
ZNF812P, AF224669.3, RPL19P13, RPL22P22, RP11-507K13.4, TCTN1, MAPK6, CTD-2046J7.1, ALDH6A1, MTHFD1, HMGB1P4, IGHJ1, AC006116.22, ONECUT3, PPP1R1A, AC093106.6, GPN3, RPL23AP22, AC068044.1, RP3-334F4.2, DDX3P3, RPL34P34, RNF168, AC004692.5, ALOXE3,
RP5-1057J7.1, GCNA, RP11-462L8.2, DIDO1, ZNF343, ARPC3P2, HMGB1P15, RAET1E, OR6K1P, KLHDC7A, HELZ, RP11-568J23.1, GPCPD1, NR2C2, RP11-1099M24.8, RP11-701I24.1, FAM161A, RP11-100N21.1, ZNF813, RPL18AP14, PDE1A, RP11-2I17.1, RSL24D1P9, RPS26P11, APBB3,
AC083873.4, RP11-455J15.1, CIART, CTD-2027G2.1, ZNF451, RP11-266L9.6, HMGB1P11, HTR1F, CACNG3, FGF22, RPL10AP2, RP11-458F8.3, PLSCR1, RPL13AP7, RP11-252A24.8, RPS3AP30, PCNT, ST13P11, THSD4, TOP6BL, RP11-134K1.2, WTAP, PRAMEF14, FANCD2OS, AC015849.14,
RP11-438P9.2, CYTH3, RP11-106M7.4, RP11-1018J11.1, SNRNP27, NEDD8, PBDC1, RPL19P20, RPL7AP8, CRIPTO3, RP11-42O15.2, RAD51AP1, RRAGB, DASS-23B5.1, SFTA3, ACTG1P15, LRIT2, RPS3AP26, RP11-113D6.10, RP11-762H8.2, ILDR2, EFCAB6, RP11-209M4.1, AC131263.1, RPL23AP75,
CCDC158, RP1-102E24.6, RPL17P41, SCN3B, EIF4BP7, GAPDHP73, RP11-253E3.1, STYXL2, RPL13AP23, SRSF6, CTB-47B11.1, RP11-124D2.7, UBA52P7, SLC7A9, FRS3, WDR76, KIAA0232, DCAF17, KCTD19, XXBAC-BPG181B23.6, RPL3P2, IL12RB2, CCT6P2, RP11-697H10.1, RP11-490G8.1,
XKR4, CTD-2192J16.15, FTH1P20, RP4-706A16.3, NPHP1, RP11-467I20.5, ST13P20, PCDHGB8P, HMGB1P37, RP11-526D8.11, ALG13, RPL13AP20, FSD1L, EIF1AD, ZNF658, RPL23AP74, RP11-182N22.7, SPACA7, USP49, RPL23AP16, UQCC4, ZNF829, VENTXP4, EIF4BP3, AKR1C6P
